Pathway: Hawkinsinuria
Species: Homo sapiens
Database: PathWhiz, Enrichment Map gene sets
Identifier: PW000181

Genes (16):
- ADH1A (alcohol dehydrogenase 1A (class I), alpha polypeptide)
- ALDH3A1 (aldehyde dehydrogenase 3 family member A1)
- AOC1 (amine oxidase copper containing 1)
- COMT (catechol-O-methyltransferase)
- DBH (dopamine beta-hydroxylase)
- DCT (dopachrome tautomerase)
- DDC (dopa decarboxylase)
- FAH (fumarylacetoacetate hydrolase)
- GOT1 (glutamic-oxaloacetic transaminase 1)
- GSTZ1 (glutathione S-transferase zeta 1)
- HAAO (3-hydroxyanthranilate 3,4-dioxygenase)
- HGD (homogentisate 1,2-dioxygenase)
- MAOA (monoamine oxidase A)
- MIF (macrophage migration inhibitory factor)
- PNMT (phenylethanolamine N-methyltransferase)
- TYR (tyrosinase)
